CAS virus: curated Gene Ontology annotations
Source: UniProt-GOA
Evidence codes: IPI physical interaction

identical protein binding (molecular function, GO:0042802)
- GPC (Glycoprotein): enables, IPI with UniProtKB:J7H5L9 PMID:24333483
